Organism: Homo sapiens
Source: ChEA3 tissue library, ovary
Content: genes co-expressed with the factor in samples of this tissue

Co-expressed genes (300):
NME9, CPXCR1, LRRC37B, CATSPER2, SLC30A8, TNN, STKLD1, POTEI, GRIK2, COL6A4P1, SPATA31C1, USP6, SPATA31H1, FRMPD3, SMG1, ANO2, CH17-64J14.4, WFDC8, TMOD4, OR4H6P, RP11-632K20.7, CASQ1, COL6A6, GABRR1, DZANK1,
ZC3H13, OR10G7, CRB1, GRIA1, MCHR2, ZNF397, CEP95, KLHL11, XRN1, CATSPERB, PLCH1, NBPF12, USP8P1, OR2F1, OR5P2, NXPE2, SHPRH, TAF1, SYNE1, RPS7P9, HERC2P9, RP11-460N11.2, ANKRD36B, OR11H3P, TMEM117,
SLC13A1, CCDC162P, NBPF5P, ATAD2B, GLRA1, CCDC158, KCNAB1, ABC14-864958H18.2, MEP1B, OR9Q2, PXDNL, TECTB, ST13P4, AOX2P, LRRC37A2, ERVW-1, OR9A4, EFCAB3, EFCAB13, PGM5P2, NBPF14, ECT2L, OR11H1, UBE2Q2P6, NBPF1,
FRRS1L, NAALAD2, NSFP1, TANC2, RP11-1223D19.1, NBPF11, HECW2, AC011330.5, GVINP1, OMG, CD1A, FRMPD2, ZNF101P2, OR51L1, NBPF20, VPS13B, NIPBL, SPATA31F1, KIR2DS4, NPIPB15, ABCA5, TAS2R40, CCDC141, DRC11, SMG1P3,
OR11H2, LUZP2, SLC5A8, ADGB, NEUROD4, ANKRD36C, KIF16B, MORF4L1P1, FREM3, GON4L, NT5C1B, LEKR1, OR6A2, STARD9, ALS2, EML6, GRIN2B, FUT9, DYNC2H1, PPFIA2, CMA1, ACSM4, RP11-1223D19.2, BPTF, OR2M7,
RP11-294C11.7, NUP210L, ANKRD30BP2, ZNF782, C1orf105, CNTRL, MAGEC1, AXDND1, CNOT6L, PDCD6IPP2, PRELID1P3, KLF12, IMPG1, RP11-528M18.3, CES5AP1, MEI4, DHRS4L1, KIF27, NBPF17P, TENM1, CES5A, PSG8, BMS1P1, NBEA, PPM1E,
AC171558.2, PDS5B, KB-1396H2.2, NPY6RP, NEMF, KCNAB3, RP11-213G2.3, DNAH6, ADGRE4P, ZNF852, OR13F1, RPL3P6, ZNF727, CTAGE6, KCNU1, HEPACAM2, SALL4P7, SHC4, HERC1, DNAH8, GAPT, ZFP3, CNTNAP3B, SMG1P1, NXPE1,
TRAV9-1, GAB1, RP11-440D17.1, CATSPER3, ZNF705G, KCNMB3, ANKRD20A9P, MAP3K12, NEXMIF, RP11-400K9.2, NBPF19, POLR2KP2, CCDC144CP, AMY2B, MYH8, SYCP1, SYN2, SCN3A, LVRN, SPATA31G1, ANKRD18CP, HYDIN2, AC105052.1, RP11-51L5.5, BMS1P7,
GTF2IP5, OPN1SW, CEP162, SSX6P, TDRD15, ANKRD30B, ANKRD62P1, DPY19L1P1, KRTAP25-1, RP11-181D18.4, PDE6A, ABCA13, GTF2IP20, CTC-312O10.2, EFCAB5, OR5H5P, KDM3A, LOXHD1, RP11-485B17.3, PRDM7, KRTAP6-2, OR4F13P, IGKV2D-36, IGHV3OR16-6, NANOG,
AC016577.1, PASD1, NMUR2, RP11-386I23.1, NBPF9, FAM106A, WASHC2C, STXBP5L, TRGJ1, TRGJ2, CT55, OR6C72P, OR5D3, AC240274.1, ZNF285, DAB1, KRTAP24-1, DNAH9, PARG, USP17L20, RP11-13L2.1, SPDYE15, ULK4P2, KRTAP27-1, DNAH3,
KIAA0753, BLTP1, RP11-726G1.1, SELP, KNTC1, CNTN6, CNTNAP3, SLC7A13, TMC7, SHLD2P1, ABCA9, KIR2DL4, RP11-932O9.3, PRR20C, OR1L3, SPAG17, CCR5, FFAR4, CATSPER2P1, DNM3, ANKRD31, ATP13A5, USP34, TUBBP1, PNLIPRP2,
RP11-574M7.2, SLC17A8, RP11-126F18.2, OR1D2, LRRC37A4P, GU182338.2, OR4M2, PDE4DIP, HFM1, COL22A1, CSN1S2AP, GUSBP2, LRRC9, ACRV1, ARGFX, OR1Q1, PGLYRP3, EIF2AK3, ADAMTS20, ADGRV1, NPIPB8, SMG1P4, GUCY1B2, CLHC1, LRRC37A

Transcription factor: ZNF318 (zinc finger protein 318)
